# PMC7305134 F5

Organism: Homo sapiens
Source: Enrichr library PFOCR Pathways 2023
Set type: genes read from a pathway figure of a published paper
Resource: https://pfocr.wikipathways.org/

Genes (11):
- FOXP3 (forkhead box P3)
- IFNG (interferon gamma)
- SMAD2 (SMAD family member 2)
- SMAD3 (SMAD family member 3)
- SMAD4 (SMAD family member 4)
- SMAD7 (SMAD family member 7)
- SMURF1 (SMAD specific E3 ubiquitin protein ligase 1)
- SMURF2 (SMAD specific E3 ubiquitin protein ligase 2)
- TF (transferrin)
- TGFBR1 (transforming growth factor beta receptor 1)
- TRF

Study: PMC7305134
